# CNOT11

Organism: Homo sapiens
Source: miEAA, NPInter mature

microRNAs (2):
- hsa-miR-149-3p
- hsa-miR-25-3p
